site of polarized growth
Mus musculus, miEAA, miRPathDB GO Cellular component mature

microRNAs (4):
mmu-miR-126a-5p, mmu-miR-27a-5p, mmu-miR-434-3p, mmu-miR-675-3p
